# central artery

Organism: Danio rerio
Source: FishEnrichr library Phenotype GeneRIF Predicted zscore
Set type: genes predicted for the term from their co-expression with genes already linked to it

Genes (92):
- ajuba (ajuba LIM protein)
- akap12b (A-kinase anchoring protein 12b)
- alcamb (activated leukocyte cell adhesion molecule b)
- amotl2a (angiomotin like 2a)
- apela (apelin receptor early endogenous ligand)
- arf1 (ARF GTPase 1)
- asb11 (ankyrin repeat and SOCS box containing 11)
- aurka (aurora kinase A)
- bms1 (BMS1 ribosome biogenesis factor)
- brd2a (bromodomain containing 2a)
- ccnd1 (cyclin D1)
- cdc25b (cell division cycle 25B)
- cdc6 (cell division cycle 6 homolog (S. cerevisiae))
- cdk2 (cyclin dependent kinase 2)
- cdt1 (chromatin licensing and DNA replication factor 1)
- chd7 (chromodomain helicase DNA binding protein 7)
- ctcf (CCCTC-binding factor (zinc finger protein))
- ctnna1 (catenin alpha 1)
- cyp26a1 (cytochrome P450 family 26 subfamily A member 1)
- ddx27 (DEAD-box helicase 27)
- ddx39ab (DExD-box helicase 39Ab)
- dkc1 (dyskerin pseudouridine synthase 1)
- dld (deltaD)
- dtl (denticleless E3 ubiquitin protein ligase adapter)
- dvl2 (dishevelled segment polarity protein 2)
- elavl1a (ELAV like RNA binding protein 1a)
- ephb4b (eph receptor B4b)
- esco2 (establishment of sister chromatid cohesion N-acetyltransferase 2)
- etv4 (ETS variant transcription factor 4)
- ezh2 (enhancer of zeste 2 polycomb repressive complex 2 subunit)
- fbl (fibrillarin rRNA 2'-O-methyltransferase)
- fgf3 (fibroblast growth factor 3)
- fgfr1a (fibroblast growth factor receptor 1a)
- fzd7a (frizzled class receptor 7a)
- fzd7b (frizzled class receptor 7b)
- gdf3 (growth differentiation factor 3)
- gpc4 (glypican 4)
- hcfc1a (host cell factor C1a)
- hdac1 (histone deacetylase 1)
- hells (helicase, lymphoid specific)
- id1 (inhibitor of DNA binding 1, HLH protein)
- igf2bp1 (insulin like growth factor 2 mRNA binding protein 1)
- itga5 (integrin subunit alpha 5)
- lamb1a (laminin subunit beta 1a)
- lfng (LFNG O-fucosylpeptide 3-beta-N-acetylglucosaminyltransferase)
- mapk14a (mitogen-activated protein kinase 14a)
- metap2b (methionyl aminopeptidase 2b)
- mych (myelocytomatosis oncogene homolog)
- ncaph (non-SMC condensin I complex, subunit H)
- nipblb (NIPBL cohesin loading factor b)
- nucleolin (nucleolin multifunctional protein)
- panx1a (pannexin 1a)
- pes1 (pescadillo ribosomal biogenesis factor 1)
- pnn (pinin, desmosome associated protein)
- pou5f3 (POU domain, class 5, transcription factor 3)
- prim1 (DNA primase subunit 1)
- prmt6 (protein arginine methyltransferase 6)
- prps1a (phosphoribosyl pyrophosphate synthetase 1A)
- pwp2h (PWP2 small subunit processome component)
- rac1a (Rac family small GTPase 1a)
- rarab (retinoic acid receptor, alpha b)
- rbmx (RNA binding motif protein X-linked)
- ror2 (receptor tyrosine kinase-like orphan receptor 2)
- ruvbl2 (RuvB-like AAA ATPase 2)
- ryk (receptor like tyrosine kinase)
- sae1 (SUMO1 activating enzyme subunit 1)
- sall4 (spalt-like transcription factor 4)
- selenoh (selenoprotein H)
- sfrp1a (secreted frizzled-related protein 1a)
- slc43a1a (solute carrier family 43 member 1a)
- smarca4a (SWI/SNF related BAF chromatin remodeling complex subunit ATPase 4a)
- smo (smoothened, frizzled class receptor)
- smyd5 (SMYD family member 5)
- snai1a (snail family zinc finger 1a)
- snu13b (SNU13 homolog, small nuclear ribonucleoprotein b (U4/U6.U5))
- sox11b (SRY-box transcription factor 11b)
- sox3 (SRY-box transcription factor 3)
- ssrp1a (structure specific recognition protein 1a)
- stm (starmaker)
- tbx16 (T-box transcription factor 16)
- tdgf1 (teratocarcinoma-derived growth factor 1)
- tp53 (tumor protein p53)
- ttk (ttk protein kinase)
- uhrf1 (ubiquitin-like with PHD and ring finger domains 1)
- vangl2 (VANGL planar cell polarity protein 2)
- vgll4l (vestigial like 4 like)
- vox (ventral homeobox)
- vrtn (vertebrae development associated)
- wdr43 (WD repeat domain 43)
- wls (Wnt ligand secretion mediator)
- yap1 (Yes1 associated transcriptional regulator)
- ybx1 (Y box binding protein 1)
